Organism: Mus musculus
Source: miEAA, GO Annotations indirect mature

microRNAs (46):
- mmu-let-7b-5p
- mmu-let-7e-5p
- mmu-miR-1192
- mmu-miR-124-3p
- mmu-miR-139-5p
- mmu-miR-141-3p
- mmu-miR-149-5p
- mmu-miR-155-5p
- mmu-miR-15a-5p
- mmu-miR-17-5p
- mmu-miR-181a-5p
- mmu-miR-190a-5p
- mmu-miR-1948-3p
- mmu-miR-19b-3p
- mmu-miR-223-3p
- mmu-miR-23a-3p
- mmu-miR-27a-3p
- mmu-miR-297a-5p
- mmu-miR-301b-3p
- mmu-miR-3071-5p
- mmu-miR-3076-5p
- mmu-miR-3082-5p
- mmu-miR-3087-3p
- mmu-miR-30e-5p
- mmu-miR-324-3p
- mmu-miR-335-3p
- mmu-miR-340-5p
- mmu-miR-344d-3p
- mmu-miR-344e-3p
- mmu-miR-34b-5p
- mmu-miR-410-3p
- mmu-miR-466d-5p
- mmu-miR-466i-5p
- mmu-miR-466k
- mmu-miR-466l-5p
- mmu-miR-493-3p
- mmu-miR-494-3p
- mmu-miR-495-3p
- mmu-miR-511-5p
- mmu-miR-5135
- mmu-miR-532-5p
- mmu-miR-590-3p
- mmu-miR-665-3p
- mmu-miR-669b-5p
- mmu-miR-7b-5p
- mmu-miR-9-5p

microRNA set: positive regulation of extrinsic apoptotic signaling pathway via death domain receptors (GO:1902043)
